# dimethyl sulfoxide

Organism: Homo sapiens
Source: DSigDB
Evidence: text mining of abstracts

Genes named with it (176):
- ABCA1: PMID 24900312, 22698499, 20084046, 22678624, 19966288, 23906405
- ACE: PMID 23657592, 23657592, 20868710, 22915508, 23116847, 23747660
- ACHE: PMID 21591743, 21838142, 21835262, 22591917, 21175904, 23151029
- ACIN1: PMID 21962670, 21106201, 23450627, 20454839, 24875135, 24721283
- ACKR5 (atypical chemokine receptor 5): PMID 23916967, 21560757, 21878375, 24191715, 24708543, 22909101
- ACSM3: PMID 24387165, 21125442, 23365010, 22177999, 24312856
- AHR: PMID 22938576, 21252393, 20201778, 20090406, 22486318, 23298284
- AKR1B1: PMID 24250491, 19962728, 22266284, 23218881, 21334280, 21252393
- ALB: PMID 23742723, 22564613, 21126251, 24119613, 24675187, 20727923
- APP: PMID 20153476, 23013130, 20672894, 22325686, 22325686, 23886077
- AQP1: PMID 23123479, 23123479, 20943045, 20943045, 23587488
- ASCL3: PMID 23485249, 21614970, 23747540, 23149044, 21529910, 19733986
- ATN1: PMID 22250991, 22615750, 22200740, 22661285, 20492608
- ATP1B1: PMID 21948801, 22656651, 22689145, 23624302, 21936484, 21936484
- ATP8A2: PMID 22015155, 23427940, 21468448, 22939604, 24576712, 21718347
- AURKB: PMID 22425385, 23650795, 23226721, 22129822, 24972187, 20090406
- AVSD1: PMID 23269621, 23390165, 23054015, 22845717, 22684894
- BAX: PMID 22751198, 20565987, 22447324, 24716915, 21618721, 24534923
- BBS9: PMID 23806999, 22798509, 24031955, 22396907, 23325991, 22036086
- BCL2: PMID 21294964, 23660326, 24748186, 22091435, 22091435, 20565987
- BECN1: PMID 24576726, 22884071, 22490359, 22366639, 24796670
- BRIP1: PMID 23165607, 19966288, 20471086, 20471086, 22174875, 22174875
- CASP3: PMID 22089165, 23812312, 23566598, 22196031, 24010200, 23519370
- CASP9: PMID 21442445, 24010200, 20117987, 24849190, 21269693, 20568898
- CBL: PMID 24488089, 22013433, 24144747, 24144747, 23954814, 22966220
- CBS (cystathionine beta-synthase): PMID 23763328, 22222248, 20308073, 22212488, 22212488
- CBX8: PMID 22152088, 22049789, 24459659, 23872453, 24768141, 22473873
- CD34: PMID 21075361, 22320836, 21599671, 22404870, 24117879, 21126251
- CD4: PMID 20442677, 22804351, 22615750, 21936048, 24284004, 22661285
- CD53: PMID 24704519, 21335000, 21194729, 22403874, 23734258
- CDH2: PMID 21853084, 23391485, 21095227, 21095227, 24768141, 23485712
- CDK4: PMID 24638971, 21057728, 22743301, 23762493, 22473873
- CDSN: PMID 22103183, 24666341, 23363017, 23949091, 23241687, 22097525
- CDT1: PMID 21787607, 23436212, 23624302, 23467256, 23467256, 23467256
- CFB: PMID 21627315, 23758262, 24689747, 24869650, 23499114, 21602748
- COX8C: PMID 22699887, 23117418, 22000441, 20038586, 22229202, 22242598
- CPA1: PMID 20533193, 22374614, 24835261, 24278098, 21697515, 24269869
- CSF3: PMID 20432746, 24315970, 24342104, 23453120, 23453120
- CSN2: PMID 19616122, 23561943, 23435550, 20657075, 24267565, 21379398
- CSPG4: PMID 23934174, 22002865, 23772162, 20441571, 22240502
- CX3CR1: PMID 21979572, 24613069, 24877070, 24947640, 24305211
- CXCL12: PMID 22966220, 23561805, 20854168, 20854168, 20432237
- CXCR1 (C-X-C motif chemokine receptor 1): PMID 22516121, 21152566, 20518466, 25055028, 23282917, 22425569
- CYCS: PMID 22825783, 21058643, 22315330, 23811511, 20024146, 20738136
- CYGB: PMID 23073735, 22155425, 23102850, 21410301, 23553963, 22949185
- CYLD: PMID 20541863, 21755956, 22755072, 23648591, 21454943, 23292284
- CYP2B6: PMID 23073735, 20433889, 22949185, 20529815, 21383205, 21722087
- CYP2C8: PMID 23418086, 20420201, 22265102, 23238784, 20104500, 20888851
- CYREN: PMID 20052404, 24692120, 22814967, 22420318, 23431380
- DDR2: PMID 23485404, 23254343, 21376387, 23083529, 23602083, 20682307
- DECR1 (2,4-dienoyl-CoA reductase 1): PMID 20515413, 22441211, 21184795, 20211249, 24140865, 21976817
- DHFR: PMID 23013206, 20006997, 22369433, 24727492, 24517487, 23211317
- DIANPH: PMID 21652547, 21652547, 21373934, 23116847, 23074118
- DNTT: PMID 21849887, 24175552, 24327606, 22711436, 23143067, 21533992
- EFEMP2 (EGF-like fibulin extracellular matrix protein 2): PMID 19468823, 19468823, 22042377, 22115181, 23567847
- EGF: PMID 22100171, 23279947, 21323756, 23757299, 19817990, 24140631
- EGFR: PMID 22078761, 21454943, 24631730, 24218132, 23605002, 23762493
- ELF3: PMID 21826202, 23348585, 21496890, 22473873, 23267699
- ENO1: PMID 22825309, 21174116, 23431380, 24841827, 22562713
- EPHB2: PMID 23676945, 22336507, 23757299, 22966220, 20529589, 21702500
- EREG: PMID 23500421, 21321744, 21239218, 22626463, 20336368, 20030513
- ESR1: PMID 21944693, 21866300, 19962728, 22285935, 24446332, 23306391
- F3: PMID 21204153, 23648591, 23092381, 20693180, 24053991, 21564449
- F9: PMID 24304039, 21166978, 24053991, 20329721, 23041665, 24985174
- FBRS: PMID 24334862, 24551763, 20929722, 23314930, 21356549, 23266987
- FGF13 (fibroblast growth factor 13): PMID 20051678, 21109744, 23435810, 22115181, 19808065
- FN1: PMID 19909400, 20729387, 21720550, 23567847, 23074118, 24236148
- GFAP: PMID 21113113, 22371738, 22419924, 21941783, 22801081, 19847194
- GINS1: PMID 23574633, 23306391, 20669675, 21244753, 24306512, 21533992
- GJA1: PMID 21548215, 23028705, 24885014, 23906405, 23906405
- GPSM3: PMID 24345608, 22001008, 22712435, 22871548, 23210831, 21598977
- GPX1: PMID 20386280, 20668258, 22410000, 21487922, 22155089, 23750308
- GTF2A1L (general transcription factor IIA subunit 1 like): PMID 20045511, 21416622, 22532395, 22404892, 21053348, 24053852
- GYPE (glycophorin E (MNS blood group)): PMID 20201778, 24334537, 21098645, 22472102, 21438674
- HBB: PMID 22882442, 23506072, 22547579, 21811391, 22804351, 24613069
- HEBP1: PMID 22156223, 21533649, 24415199, 21061051, 21167702, 21167702
- HERC2 (HECT and RLD domain containing E3 ubiquitin protein ligase 2): PMID 20206958, 23313787, 19939488, 21195125, 21426624, 22656888
- HLA-DMA: PMID 22980087, 24816567, 24731850, 20654608, 24410349, 23756495
- HLP: PMID 23073735, 22643240, 22751198, 23238784, 22719943, 24085192
- HMOX1 (heme oxygenase 1): PMID 21533649, 21533649, 24415199, 24415199, 24604352, 24604352
- HPD: PMID 20158332, 22152088, 20025914, 20507587, 22830992
- HSPA4: PMID 20730770, 20565987, 25025047, 21145921, 24339891, 23906405
- HSPA5: PMID 20664690, 20664690, 24912635, 24175552, 24731963
- ICAM1 (intercellular adhesion molecule 1): PMID 24549928, 20637088, 24625594, 23074118, 23074118, 21057728
- IDE: PMID 24969790, 23390165, 23082054, 24406248, 22705730, 22847803
- IFT46: PMID 24396817, 24466134, 24466134, 23933325, 23933325
- IGFBP1: PMID 24869650, 20091315, 22444703, 22444703, 21277884, 24305308
- IL10: PMID 23312290, 23313653, 24744794, 24659161, 19735303, 23253209
- IL13: PMID 20337650, 20148806, 23253209, 23253209, 20669675, 20335296
- IL27: PMID 20833179, 23296151, 23296151, 22971531, 23363796, 23363796
- IL3: PMID 22250991, 23227804, 22661285, 24628018, 23994641, 23453120
- IL4: PMID 22124468, 20558975, 20558975, 22999682, 24284004, 23652360
- IL5: PMID 22356715, 24628018, 24628018, 23253209, 24116013, 23170811
- IL6: PMID 22152249, 20084046, 20084046, 24024208, 23328992, 24604352
- INS: PMID 20959122, 22538153, 23839923, 23250411, 23566996, 21741576
- INSIG1: PMID 20368798, 21878320, 21671902, 22807403, 22721678, 22845717
- IRF6: PMID 20740521, 21924078, 20929722, 21376387, 24024208, 23261364
- IRS4: PMID 24144747, 24144747, 23627466, 24305308, 24305308
- ISYNA1: PMID 21034324, 21548215, 20167109, 24918615, 22088537, 22300539
- KNG1: PMID 20205280, 22507330, 21373934, 21373934, 20376996, 20618305
- KRT6B: PMID 23836352, 24528234, 22516319, 22825309, 21530790, 21277884
- KSR1: PMID 22716026, 23961238, 24493973, 23118147, 19902382
- LCN1: PMID 21838142, 22745039, 22611354, 24502211, 24057401, 23253209
- LDHA: PMID 20600722, 20189561, 21339255, 21633126, 21081703, 22569379
- LNPEP: PMID 24100334, 22384830, 23116023, 23457571, 24985178, 24446332
- LYZ: PMID 21117616, 22239802, 23402521, 20855233, 23101790, 22443797
- MAPK3 (mitogen-activated protein kinase 3): PMID 23223107, 23223107, 24628018, 22845717, 21215189, 24386130
- MMEL1: PMID 22671278, 21241687, 22494057, 23405196, 23586391, 24625594
- MMP9: PMID 21417256, 23171520, 21537473, 24386831, 24788791, 21899405
- MPO (myeloperoxidase): PMID 20012823, 21633126, 21116098, 20012822, 23218881, 20167109
- MSC: PMID 22285908, 23419981, 22889198, 20921206, 22002865, 23322813
- MTOR (mechanistic target of rapamycin kinase): PMID 23583848, 21468343, 23561805, 22084394, 22705730, 22177999
- NELFCD: PMID 22124468, 21729601, 22909160, 23313653, 23363796
- NES: PMID 22371738, 24404577, 22419924, 21174116, 22788718, 22115181
- NFKB1: PMID 20026381, 23091892, 19656014, 19241163, 19241163
- NFKB2: PMID 23554728, 24142601, 20944057, 19656014, 21720550, 19241163
- NGF: PMID 21672441, 22419924, 19883748, 20127836, 20127836, 22947663
- NONO: PMID 21417256, 24727338, 21178974, 22516319, 24915296, 23601709
- NR3C1: PMID 24508237, 22127244, 23084728, 24650591, 23267699
- OPTN: PMID 23300124, 20929722, 22024637, 20084046, 21770169, 21770169
- PAH: PMID 23540356, 20621368, 21999439, 24887045, 23732482
- PCNA: PMID 21292727, 20203335, 19951743, 24177233, 23714264, 24638971
- PDC: PMID 22932878, 21450087, 23176466, 21602393, 23811511, 24244312
- PDSS1: PMID 20439738, 24464877, 21262212, 19847194, 23645235, 24388991
- PGP: PMID 23869745, 24187915, 23533443, 19482315, 20180402, 24327606
- PGR: PMID 21252393, 23153933, 23153933, 23306391, 20452152, 24650591
- PHETA1: PMID 21433214, 22708812, 20509044, 23404771, 23391923, 24320233
- PI3: PMID 24916014, 22120957, 22643426, 20336850, 23000930, 22588279
- PLAU: PMID 20684317, 22825309, 23185772, 19808065, 22722716
- PLXNA3: PMID 21901569, 23224368, 21924476, 19650879, 23314930, 24440870
- PMP2: PMID 23562742, 24595314, 22734703, 20047292, 21031215, 20527873
- POLD4: PMID 20084046, 23165607, 22966220, 22240502, 23102719, 21215189
- POTEF (POTE ankyrin domain family member F): PMID 25066447, 21329975, 23155113, 22588279, 23586391, 20507587
- PPARG: PMID 23269621, 21302669, 21826202, 23940641, 24278109
- PR@: PMID 20827691, 21517486, 24419303, 24820859, 20452152
- PRDX2: PMID 23523622, 22806116, 22239852, 23084728, 23969110, 24516446
- PRSS3: PMID 22610994, 22002865, 20329721, 23596974, 21058643, 21174116
- PTGS1: PMID 21323756, 22456904, 22456904, 20035720, 23886468, 19693696
- PTPRC: PMID 24769312, 24949827, 22716299, 22403874, 23567847, 21082287
- PVALB (parvalbumin): PMID 23919761, 19904216, 21586116, 21953100, 23192025
- RASGRF1: PMID 25084468, 20051678, 24334537, 21496890, 24319401
- REG1A: PMID 22575628, 20163207, 24920049, 23054015, 23645235, 24350892
- REG3A: PMID 20403392, 24949827, 24965934, 22403874, 23270628
- REXO1L1P: PMID 20668258, 21487922, 23151029, 21976817, 21600397, 22889322
- RHO: PMID 22943862, 21277020, 22569379, 21211221, 23141517, 24129676
- RNASEH2A: PMID 23300124, 22884071, 22529897, 22529897, 22129822, 23906405
- ROCK1: PMID 20014103, 24928394, 20485034, 21716669, 22673622
- ROS1: PMID 20681789, 20942573, 22814268, 21116098, 20868745, 22410000
- S100A1: PMID 21599671, 22371738, 22191789, 22419924, 22115181
- SCD: PMID 23013598, 23574633, 21871057, 24304352, 24304352, 24304352
- SCN5A (sodium voltage-gated channel alpha subunit 5): PMID 20537694, 23137934, 21719089, 23672340, 20615538, 22015162
- SETD2: PMID 24331809, 20008515, 22735182, 22300539, 24472280
- SLC17A5: PMID 23853662, 24756331, 20237939, 24868543, 24708543, 20869857
- SLC22A3: PMID 22665987, 20397045, 23719110, 19857481, 22447324, 23391485
- SLC25A16: PMID 21433179, 20657463, 22947486, 21968609, 20403431, 24315970
- SLC25A20: PMID 19900488, 22209852, 23531832, 24647720, 24250491, 21431324
- SLC26A1 (solute carrier family 26 member 1): PMID 21276778, 24897284, 23089953, 22909101, 21167702, 24479952
- SLC52A2: PMID 24900306, 20201778, 23032374, 21068194, 21244753, 21533992
- SLC7A1: PMID 19144029, 20654607, 21438675, 22517712, 22326779, 20152822
- SMARCA5: PMID 23071114, 22242598, 22242598, 22242598, 23615730
- SOD1: PMID 24916014, 20714800, 20565987, 22016627, 20496907, 22155089
- SOX2: PMID 21294964, 20397045, 23719110, 23390165, 24144739, 22788718
- SPAG17: PMID 23689293, 24090044, 24403171, 25052811, 24616192, 24884156
- STAT3 (signal transducer and activator of transcription 3): PMID 20006997, 23996400, 23996400, 22948409, 21596098, 24912579
- TBX1: PMID 22330206, 22755072, 21454943, 23435550, 22331998, 20493941
- THY1 (Thy-1 cell surface antigen): PMID 21294964, 22665987, 24949827, 22788718, 22403874, 23270628
- TLR4: PMID 23261364, 23258328, 23258328, 24345260, 24345260, 24472280
- TNF: PMID 21504054, 23312290, 24753733, 24687741, 20674987, 22698499
- TP53: PMID 20515571, 24445071, 22995316, 22801079, 20014103, 24748186
- TRAPPC9: PMID 20217226, 23421454, 22860181, 22860181, 22875200, 24869642
- TSC1: PMID 21853084, 20101229, 22232600, 24585974, 21723221, 23179338
- TUBE1: PMID 22425569, 22028018, 22028018, 19125226, 22647220, 22227713
- TYRP1 (tyrosinase related protein 1): PMID 20537698, 24024361, 21040966, 20127836, 20573157, 22562713
- VEGFA: PMID 22346777, 24396817, 24396817, 19342033, 22707988, 22154009
- VIM: PMID 21823612, 23193669, 24059098, 24024361, 23270628
- WDTC1: PMID 23517080, 21241687, 24263046, 22410281, 23760386, 24565297
